Pochonia chlamydosporia: curated Gene Ontology annotations
Source: UniProt-GOA
Evidence codes: IDA direct assay

flavin-dependent halogenase activity (molecular function, GO:0140907)
- rdc2 (Flavin-dependent halogenase rdc2): enables, IDA PMID:23312946

secondary metabolite biosynthetic process (biological process, GO:0044550)
- rdc2: acts upstream of or within, IDA PMID:23312946
